Organism: Homo sapiens
Source: Probes & Drugs

Targets (6):
- MMP9 (matrix metallopeptidase 9): biochemical pActivity 6.21
- MMP12 (matrix metallopeptidase 12): biochemical pActivity 5.56
- MMP3 (matrix metallopeptidase 3): biochemical pActivity 4.55
- MMP13 (matrix metallopeptidase 13): biochemical pActivity 4.54
- MMP1 (matrix metallopeptidase 1): biochemical pActivity 4.83
- MMP2 (matrix metallopeptidase 2): biochemical pActivity 5.45

Compound: METHYL ROSMARINATE
